RBM5
Homo sapiens, miEAA, miRTarBase mature

microRNAs (7):
- hsa-miR-17-3p
- hsa-miR-17-5p
- hsa-miR-186-5p
- hsa-miR-218-5p
- hsa-miR-30a-5p
- hsa-miR-320b
- hsa-miR-4448
